CAPN10
Homo sapiens, Harmonizome dataset Pathway Commons Protein-Protein Interactions

calpain 10. Calpains represent a ubiquitous, well-conserved family of calcium-dependent cysteine proteases. The calpain proteins are heterodimers consisting of an invariant small subunit and variable large subunits. The large catalytic subunit has four domains: domain I, the N-terminal regulatory domain that is processed upon calpain activation; domain II, the protease domain; domain III, a linker domain of unknown function; and domain IV, the calmodulin-like calcium-binding domain. This gene encodes a large subunit. It is an atypical calpain in that it lacks the calmodulin-like calcium-binding domain and instead has a divergent C-terminal domain. It is similar in organization to calpains 5 and 6. This gene is associated with type 2 or non-insulin-dependent diabetes mellitus (NIDDM), and is located within the NIDDM1 region. Multiple alternative transcript variants have been described for this gene. [provided by RefSeq, Sep 2010] (NCBI Entrez Gene Database, 11132)

Link: http://www.ncbi.nlm.nih.gov/gene/11132
Set type: interacting protein
Association: protein-protein associations from low-throughput or high-throughput protein-protein interaction data
Measurement: association by data aggregation

Genes (16):
- EFNB1 (ephrin B1)
- FANCC (FA complementation group C)
- FLOT1 (flotillin 1)
- GRIK1 (glutamate ionotropic receptor kainate type subunit 1)
- GRIK2 (glutamate ionotropic receptor kainate type subunit 2)
- GRIK3 (glutamate ionotropic receptor kainate type subunit 3)
- GRIK4 (glutamate ionotropic receptor kainate type subunit 4)
- GRIK5 (glutamate ionotropic receptor kainate type subunit 5)
- GRIN1 (glutamate ionotropic receptor NMDA type subunit 1)
- GRIN2A (glutamate ionotropic receptor NMDA type subunit 2A)
- GRIN2B (glutamate ionotropic receptor NMDA type subunit 2B)
- GRIN2C (glutamate ionotropic receptor NMDA type subunit 2C)
- GRIN2D (glutamate ionotropic receptor NMDA type subunit 2D)
- GRIN3A (glutamate ionotropic receptor NMDA type subunit 3A)
- HTT (huntingtin)
- PSMA7 (proteasome 20S subunit alpha 7)
